Organism: Homo sapiens
Source: ChEA3 tissue library, liver
Content: genes co-expressed with the factor in samples of this tissue

Co-expressed genes (300):
ELAPOR1, LMX1B, GRAMD4P8, LLNLR-304A6.2, CTD-2046J7.1, POTEKP, IRX5, KB-1562D12.2, BCAS1, TRPS1, MLPH, PROB1, RP11-346M5.1, C4orf36, GNRHR2, INPP5J, ITIH6, CFAP54, ZNF552, SPC25, CELSR1, HERC2P8, HERC2P5, CYP4Z2P, TMEM212,
TFAP2A, FTO, SYCP2, ACBD7, CASZ1, RP11-497H16.5, ORC4, PBX1, HID1, FAM222B, CLSTN2, C9orf152, XKR9, PRR36, ASB3, ARFGEF3, GATA3, CAPN13, NEDD4, ARHGAP8, WNK4, ZNF587, TP53I11, HNRNPA1P14, ZNF793,
AFF3, TBC1D9, ZNF814, GSG1, CYSLTR1, AC012513.4, TTC6, TMEM63C, PARP15, ZNF554, ST6GALNAC2, CELSR2, KLHL33, NBPF6, TBC1D8B, ODF2L, RP5-996D20.3, RP11-153M7.3, TNRC18P1, RP11-124L9.2, KRTAP4-16, RAB6C, PRLR, FGF7P1, HCAR1,
KRT18P47, ELOCP33, POTEI, ERBB4, PKNOX2, RP11-311D14.1, RPS20P22, WDPCP, ABCC11, PHF12, ALDH3B2, PATJ, KCNC4, C3orf52, RP13-213K19.1, NBPF4, RASEF, PDZD2, HMGN1P36, TRPM4, BCL2, ZNF556, FAM27E2, IKBKB, TPO,
OPHN1, SCGB2A2, ANKMY1, ARHGAP32, HNRNPA1P57, MUC1, IZUMO2, SLC9A4, PIK3R3, RP11-184J23.2, ZNF91, FRMPD3, CPB1, MORN3, TRAF4, GAPDHP61, SLC35E3, NUFIP2, MTND5P19, FABP5P14, PTPRT, THSD4, POLR2J3, FBXL20, ANKRD30B,
BLTP2, MTND5P18, SLC52A3, SYT1, RSKR, BMPR1B, MTND5P24, C6orf132, CYP4F23P, RP11-124L9.1, ASTN2, ERBB2, SLC25A24P2, SRARP, RP11-648O15.1, PGR, C1QBPP2, ZNF766, LA16C-431H6.6, MTCL2, SYNE2, EVL, EEF1GP6, FAM241A, CEP126,
ZBTB25, MLLT6, RP11-383B24.3, HLA-V, RP11-543P15.1, ARHGEF38, FSIP2, RTBDN, RP11-307A17.2, MUC16, SRGAP3, RP11-62L10.1, MAPT, ZNF107, EPN3, ZNF347, TGIF1P1, GYG2P1, AC009967.3, COL28A1, KMT2D, RP11-578F21.4, RP11-188P8.3, RP11-452D2.2, ARSG,
RP11-483E23.2, MTND5P30, TSLIG3C, LONRF2, NXPH1, ABCC12, ANKRD30A, ARHGAP40, SIDT1, MRPS17P1, AC004813.1, LRRC57, RPS6KA5, OR4K12P, RET, SIPA1L3, RP11-586D19.1, RP11-560O20.1, AC110926.4, MIPOL1, RP11-2G17.1, IQANK1, ESR1, NHSL2, CANT1,
RASSF10, RP11-692E14.1, MAPKAPK5, DIRAS2, CDK12, HIVEP3, RP11-216M21.1, EYS, TTC39A, ATP1A4, RP11-281P11.1, SSH2, GAPDHP44, ATP9B, SEPHS1P1, TCTN1, PEX26, PIAS3, RP11-341G2.3, CACNA1D, RP11-402K9.1, PROCA1, METTL2B, HTN1, RP4-730D4.1,
FUT2, ZMAT4, INSYN2A, SLC15A2, RUNX1, CA12, SLC25A39P1, PLEKHD1, SLC2A11, FAM227A, MTCYBP28, EHF, RP5-1000K24.2, PRR12, MYT1L, MYL12AP1, RPL36AP10, SLC4A8, ZBTB8A, GAPDHP69, ARHGEF39, GOLGA8F, ZNF98, DRAXIN, ZNF138,
ENPP5, MYO6, VASH2, KPNA5, AC073065.3, MUC6, AP1S3, RPL36A-HNRNPH2, IGSF21, SULT1B1, ZNF440, AGR2, BIK, KRT18P3, GIT1, PDE4C, MIEN1, KRT8P23, TBC1D30, SUSD2, GPR179, AACS, SRGAP1, ZNF431, YWHAZP6,
RAD9A, TMEM8B, POLN, ZDHHC24, KCNK6, LRRK1, MORC4, ZNF587B, SH2D3A, WTAPP1, MANSC1, RAD17P1, RP11-88E18.1, ZNF8, SFT2D2, CRLF3, CIAPIN1P, PIP4K2B, CYSTM1, ATP8B1, PTK6, PSPN, MST1R, SLC44A4, GAPDHP1

Transcription factor: SPDEF (SAM pointed domain containing ETS transcription factor)
